# infantile myofibromatosis 2

Organism: Mus musculus
Source: Alliance of Genome Resources disease annotations
Evidence codes: IEA electronic annotation

An infantile myofibromatosis that has material basis in heterozygous mutation in the NOTCH3 gene on chromosome 19p13.

Associated genes (1):
- Notch3 (notch 3): implicated via orthology, IEA based on NOTCH3 (Hsa)

Identifier: DOID:0070667
Synonyms: IMF2
Parent terms: is a autosomal dominant disease; is a infantile myofibromatosis
